microRNA set: kidney morphogenesis (GO:0060993)
Species: Homo sapiens
Database: miEAA, GO Annotations indirect mature

microRNAs (262):
hsa-miR-105-5p, hsa-miR-106a-5p, hsa-miR-106b-5p, hsa-miR-1182, hsa-miR-1193, hsa-miR-1200, hsa-miR-122b-3p, hsa-miR-1251-5p, hsa-miR-1252-5p, hsa-miR-1253, hsa-miR-1267, hsa-miR-1279, hsa-miR-1287-3p, hsa-miR-129-1-3p, hsa-miR-129-2-3p, hsa-miR-129-5p, hsa-miR-1292-5p, hsa-miR-1297, hsa-miR-130a-3p, hsa-miR-130b-3p, hsa-miR-132-3p, hsa-miR-133a-3p, hsa-miR-138-5p, hsa-miR-139-3p, hsa-miR-140-5p,
hsa-miR-1468-3p, hsa-miR-151a-5p, hsa-miR-17-5p, hsa-miR-185-3p, hsa-miR-191-5p, hsa-miR-192-5p, hsa-miR-197-3p, hsa-miR-1976, hsa-miR-19a-3p, hsa-miR-19b-3p, hsa-miR-203a-5p, hsa-miR-204-5p, hsa-miR-20a-5p, hsa-miR-20b-5p, hsa-miR-21-3p, hsa-miR-211-5p, hsa-miR-212-3p, hsa-miR-215-5p, hsa-miR-221-5p, hsa-miR-2392, hsa-miR-25-3p, hsa-miR-2681-5p, hsa-miR-26a-5p, hsa-miR-26b-5p, hsa-miR-299-5p,
hsa-miR-301a-3p, hsa-miR-301b-3p, hsa-miR-3065-5p, hsa-miR-30a-5p, hsa-miR-30b-5p, hsa-miR-30c-5p, hsa-miR-30d-5p, hsa-miR-30e-5p, hsa-miR-31-5p, hsa-miR-3117-5p, hsa-miR-3121-5p, hsa-miR-3123, hsa-miR-3124-3p, hsa-miR-3127-3p, hsa-miR-3134, hsa-miR-3158-5p, hsa-miR-3159, hsa-miR-3163, hsa-miR-3176, hsa-miR-3184-3p, hsa-miR-3187-3p, hsa-miR-32-5p, hsa-miR-329-3p, hsa-miR-335-5p, hsa-miR-338-3p,
hsa-miR-340-5p, hsa-miR-3529-3p, hsa-miR-3613-3p, hsa-miR-3616-5p, hsa-miR-3618, hsa-miR-362-3p, hsa-miR-3622b-5p, hsa-miR-363-3p, hsa-miR-3658, hsa-miR-3662, hsa-miR-3663-5p, hsa-miR-3666, hsa-miR-367-3p, hsa-miR-3672, hsa-miR-369-3p, hsa-miR-374a-5p, hsa-miR-374b-5p, hsa-miR-375-3p, hsa-miR-3922-3p, hsa-miR-3925-5p, hsa-miR-3927-3p, hsa-miR-3941, hsa-miR-3978, hsa-miR-412-3p, hsa-miR-4258,
hsa-miR-4276, hsa-miR-4278, hsa-miR-4279, hsa-miR-4295, hsa-miR-4307, hsa-miR-4315, hsa-miR-432-3p, hsa-miR-4324, hsa-miR-4329, hsa-miR-4428, hsa-miR-4434, hsa-miR-4435, hsa-miR-4451, hsa-miR-4465, hsa-miR-4470, hsa-miR-4475, hsa-miR-4516, hsa-miR-452-3p, hsa-miR-4520-2-3p, hsa-miR-4520-3p, hsa-miR-4529-3p, hsa-miR-4531, hsa-miR-454-3p, hsa-miR-4640-5p, hsa-miR-4656,
hsa-miR-4659a-5p, hsa-miR-4659b-5p, hsa-miR-4676-5p, hsa-miR-4686, hsa-miR-4687-5p, hsa-miR-4688, hsa-miR-4701-5p, hsa-miR-4707-3p, hsa-miR-4720-5p, hsa-miR-4722-3p, hsa-miR-4726-5p, hsa-miR-4740-3p, hsa-miR-4755-3p, hsa-miR-4757-5p, hsa-miR-4776-3p, hsa-miR-4781-3p, hsa-miR-4790-5p, hsa-miR-4795-5p, hsa-miR-4798-3p, hsa-miR-4799-3p, hsa-miR-4802-3p, hsa-miR-487a-5p, hsa-miR-487b-5p, hsa-miR-489-3p, hsa-miR-514a-3p,
hsa-miR-514b-3p, hsa-miR-515-3p, hsa-miR-515-5p, hsa-miR-5190, hsa-miR-519a-3p, hsa-miR-519b-3p, hsa-miR-519c-3p, hsa-miR-519d-3p, hsa-miR-519d-5p, hsa-miR-519e-5p, hsa-miR-526b-3p, hsa-miR-539-5p, hsa-miR-544b, hsa-miR-548a-3p, hsa-miR-548ac, hsa-miR-548ae-3p, hsa-miR-548ah-3p, hsa-miR-548aj-3p, hsa-miR-548aj-5p, hsa-miR-548am-3p, hsa-miR-548aq-3p, hsa-miR-548ar-3p, hsa-miR-548aw, hsa-miR-548az-3p, hsa-miR-548az-5p,
hsa-miR-548bb-3p, hsa-miR-548c-3p, hsa-miR-548d-3p, hsa-miR-548e-3p, hsa-miR-548f-3p, hsa-miR-548f-5p, hsa-miR-548g-5p, hsa-miR-548h-3p, hsa-miR-548j-3p, hsa-miR-548s, hsa-miR-548t-5p, hsa-miR-548x-3p, hsa-miR-548x-5p, hsa-miR-548z, hsa-miR-552-3p, hsa-miR-555, hsa-miR-5571-5p, hsa-miR-5582-3p, hsa-miR-5588-5p, hsa-miR-5590-5p, hsa-miR-561-3p, hsa-miR-5684, hsa-miR-5689, hsa-miR-5695, hsa-miR-5700,
hsa-miR-5703, hsa-miR-573, hsa-miR-575, hsa-miR-576-3p, hsa-miR-586, hsa-miR-588, hsa-miR-596, hsa-miR-602, hsa-miR-603, hsa-miR-6082, hsa-miR-6085, hsa-miR-6131, hsa-miR-618, hsa-miR-6504-3p, hsa-miR-6508-3p, hsa-miR-6724-5p, hsa-miR-6727-3p, hsa-miR-6740-5p, hsa-miR-6743-5p, hsa-miR-6744-3p, hsa-miR-6747-3p, hsa-miR-6749-3p, hsa-miR-6754-3p, hsa-miR-6756-3p, hsa-miR-6757-3p,
hsa-miR-6767-3p, hsa-miR-6768-5p, hsa-miR-6773-5p, hsa-miR-6778-3p, hsa-miR-6779-3p, hsa-miR-6789-5p, hsa-miR-6813-5p, hsa-miR-6824-5p, hsa-miR-6831-5p, hsa-miR-6832-3p, hsa-miR-6832-5p, hsa-miR-6843-3p, hsa-miR-6848-3p, hsa-miR-6853-5p, hsa-miR-6858-3p, hsa-miR-6864-3p, hsa-miR-6869-5p, hsa-miR-6870-3p, hsa-miR-6878-3p, hsa-miR-6882-5p, hsa-miR-6884-3p, hsa-miR-6885-3p, hsa-miR-6886-3p, hsa-miR-7151-3p, hsa-miR-7159-5p,
hsa-miR-764, hsa-miR-7845-5p, hsa-miR-7850-5p, hsa-miR-7853-5p, hsa-miR-8073, hsa-miR-8485, hsa-miR-873-3p, hsa-miR-92a-3p, hsa-miR-92b-3p, hsa-miR-93-5p, hsa-miR-95-5p, hsa-miR-98-5p
